Organism: Sus scrofa
Source: Gene Ontology annotations
Aspect: cellular component
Evidence codes: IBA biological aspect of ancestor

Genes annotated directly (1):
- PRPF18 (pre-mRNA processing factor 18): part of, IBA

GO term: U2-type post-spliceosomal complex
A spliceosomal complex that is formed following the second splicing event and contains the spliced product, the excised intron, and three snRNPs, U5, U2 and U6.
Identifier: GO:0071021
Synonyms: major post-spliceosomal complex
Parent terms: is a U2-type spliceosomal complex; is a post-spliceosomal complex
